Organism: Mus musculus
Source: Gene Ontology annotations
Aspect: biological process
Evidence codes: IDA direct assay; IMP mutant phenotype; ISO sequence orthology; ISS sequence or structural similarity

Genes annotated directly (4):
- Ppp1r42: involved in, IDA PMID:21738792
- Ppp1r17: involved in, IDA PMID:9920894
- Ccdc159 (coiled-coil domain containing 159): acts upstream of or within, IMP PMID:38236177
- Cdk5rap3 (CDK5 regulatory subunit associated protein 3): involved in, ISS; ISO

Further genes annotated to more specific terms (15):
- Arpp19 (cAMP-regulated phosphoprotein 19)
- Bag4 (BCL2-associated athanogene 4)
- Bmp2 (bone morphogenetic protein 2)
- Chp1 (calcineurin-like EF hand protein 1)
- Chp2 (calcineurin-like EF hand protein 2)
- Epm2a (epilepsy, progressive myoclonic epilepsy, type 2 gene alpha)
- Itga2 (integrin alpha 2)
- Mast3 (microtubule associated serine/threonine kinase 3)
- Mtmr9 (myotubularin related protein 9)
- Rgn (regucalcin)
- Rpl5 (ribosomal protein L5)
- Smad3 (SMAD family member 3)
- Tmem132c (transmembrane protein 132C)
- Tmem225 (transmembrane protein 225)
- Uri1 (URI1, prefoldin-like chaperone)

GO term: regulation of phosphatase activity
Any process that modulates the rate or frequency of phosphatase activity. Phosphatases catalyze the hydrolysis of phosphoric monoesters, releasing phosphate.
Identifier: GO:0010921
Parent terms: is a regulation of dephosphorylation; is a regulation of hydrolase activity
Child terms with annotated genes: positive regulation of phosphatase activity (7); negative regulation of phosphatase activity (8)
